Organism: Homo sapiens
Source: miEAA, miRWalk GO mature

microRNAs (15):
hsa-miR-103a-3p hsa-miR-34b-5p hsa-miR-215-5p hsa-miR-192-5p hsa-miR-124-3p hsa-miR-34a-5p hsa-miR-7-5p hsa-miR-15a-5p hsa-miR-151a-3p hsa-miR-335-5p hsa-miR-34c-5p hsa-miR-16-5p hsa-miR-193b-3p hsa-miR-199a-5p hsa-miR-26b-5p

microRNA set: GO0046785 microtubule polymerization
